microRNA set: suppression by virus of host autophagy (GO:0039521)
Species: Homo sapiens
Database: miEAA, GO Annotations indirect mature

microRNAs (20):
- hsa-miR-129-5p
- hsa-miR-30e-5p
- hsa-miR-100-5p
- hsa-miR-935
- hsa-miR-9-5p
- hsa-miR-216a-5p
- hsa-miR-216b-5p
- hsa-miR-30b-5p
- hsa-miR-124-5p
- hsa-miR-30a-5p
- hsa-miR-548e-5p
- hsa-miR-199a-5p
- hsa-miR-376b-3p
- hsa-miR-221-3p
- hsa-miR-30d-5p
- hsa-miR-30c-5p
- hsa-miR-4272
- hsa-miR-30b-3p
- hsa-miR-30a-3p
- hsa-miR-34a-5p
